PTCHD4
Homo sapiens, miEAA, miRTarBase mature

microRNAs (7):
- hsa-miR-514b-3p
- hsa-miR-3622b-5p
- hsa-miR-4799-3p
- hsa-miR-549a-3p
- hsa-miR-4720-5p
- hsa-miR-5588-5p
- hsa-miR-514a-3p
